Gene list: TG(22:1(13Z)/20:4(5Z,8Z,11Z,14Z)/20:2n6)
Species: Homo sapiens
Database: Harmonizome dataset HMDB Metabolites of Enzymes
Link: http://www.hmdb.ca/metabolites/HMDB51735
Set type: metabolite
Association: protein-metabolite associations by manual literature curation
Measurement: association by literature curation

Genes (34):
- MOGAT2 (monoacylglycerol O-acyltransferase 2)
- APOB (apolipoprotein B)
- CES1 (carboxylesterase 1)
- LIPE (lipase E, hormone sensitive type)
- MTTP (microsomal triglyceride transfer protein)
- DGAT2 (diacylglycerol O-acyltransferase 2)
- CPT2 (carnitine palmitoyltransferase 2)
- PNPLA4 (patatin like domain 4, phospholipase and triacylglycerol lipase)
- CPT1A (carnitine palmitoyltransferase 1A)
- APOA1 (apolipoprotein A1)
- APOA4 (apolipoprotein A4)
- P4HB (prolyl 4-hydroxylase subunit beta)
- PLB1 (phospholipase B1)
- SLC27A1 (solute carrier family 27 member 1)
- CD36 (CD36 molecule (CD36 blood group))
- APOA5 (apolipoprotein A5)
- CEL (carboxyl ester lipase)
- LIPA (lipase A, lysosomal acid type)
- CETP (cholesteryl ester transfer protein)
- DGAT1 (diacylglycerol O-acyltransferase 1)
- MGLL (monoglyceride lipase)
- PNLIPRP1 (pancreatic lipase related protein 1)
- LIPF (lipase F, gastric type)
- PNLIP (pancreatic lipase)
- CPT1B (carnitine palmitoyltransferase 1B)
- LPL (lipoprotein lipase)
- MOGAT3 (monoacylglycerol O-acyltransferase 3)
- APOE (apolipoprotein E)
- APOC3 (apolipoprotein C3)
- LIPC (lipase C, hepatic type)
- MOGAT1 (monoacylglycerol O-acyltransferase 1)
- LIPG (lipase G, endothelial type)
- PNLIPRP2 (pancreatic lipase related protein 2 (gene/pseudogene))
- PNPLA3 (patatin like domain 3, 1-acylglycerol-3-phosphate O-acyltransferase)
